response to histidine
Arabidopsis thaliana, Gene Ontology annotations

Any process that results in a change in state or activity of a cell or an organism (in terms of movement, secretion, enzyme production, gene expression, etc.) as a result of a histidine stimulus.

Identifier: GO:0080052
Parent terms: is a response to amino acid; is a response to nitrogen compound; is a response to oxygen-containing compound
Aspect: biological process
Evidence codes: IEP expression pattern

Genes annotated directly (1):
- PTR3 (peptide transporter 3): acts upstream of or within, IEP PMID:15889294
